Organism: Xenopus laevis
Source: Gene Ontology annotations
Aspect: biological process
Evidence codes: IEA electronic annotation

Genes annotated directly (1):
- pola1.S (polymerase (DNA directed), alpha 1, catalytic subunit S homeolog): acts upstream of or within, IEA

GO term: mitotic DNA replication initiation
Any DNA replication initiation involved in mitotic cell cycle DNA replication.
Identifier: GO:1902975
Synonyms: DNA replication initiation involved in mitotic cell cycle DNA replication
Parent terms: is a nuclear cell cycle DNA replication initiation; is a mitotic cell cycle process; part of mitotic DNA replication
